# OSR2 (odd-skipped related transciption factor 2)

Organism: Homo sapiens
Source: ChEA3 tissue library, prostate
Content: genes co-expressed with the factor in samples of this tissue

Co-expressed genes (300):
TCF21, MFAP4, CLIP3, SERPING1, BMP4, ACTA2, LIMS2, ISLR, FXYD1, SYNGR1, FBLN5, DCN, NLGN3, MATN2, MASP1, SFRP2, PCP4, NXPH3, AQP1, C1R, NR2F2, CBX7, MOXD1, ADCY5, ADGRA2,
HLA-DPA1, HLA-DPB1, OGN, RASL12, CCL14, CTSH, PTGDS, MGP, FBLN1, ECRG4, RAMP2, VAMP2, ANGPTL2, CNN1, MYLIP, ACTG2, CCL11, CST3, SLC22A17, AOC3, SELENOM, ENG, SGCA, PRELP, CD74,
SOD3, RNASET2, ASB2, TPSAB1, ISL1, TPM2, MRGPRF, SLC24A3, PNMA8B, FRZB, RRAS, IFITM2, NR2F1, F10, GLT8D2, JAM2, FAIM2, ADAM33, MMP2, C1S, SPARCL1, RASD2, SYNDIG1, SLC7A3, MAOB,
PGM5, HLA-DRA, DYNLRB1, HLA-DMA, UBA7, TAGLN, KANK2, ISCU, WFDC1, EFEMP2, A2M, TEF, TIMP3, UPK3A, FIBIN, RERGL, TMEM47, LUM, RCAN2, HSPB8, ILK, FZD7, GGT7, PDGFRB, GPC3,
AEBP1, APCDD1, TGFB1I1, SMARCD3, FBXW4, ACKR1, PMP22, RP11-452N17.1, ROR2, RP11-481K16.2, OLFML1, MOB2, IGHV1OR15-1, RP11-294C11.4, NDN, BGN, PLVAP, RUSF1, ZNF423, RTL8C, GSN, TMEM35A, ARHGAP1, NEXN, CES1,
PCDHGC3, SPRYD3, EIF3L, AL513122.1, PAMR1, RPL3P4, SERPINF1, MPHOSPH8, TIMP2, CCDC3, ITM2B, SMIM10, MRPS18CP6, HGSNAT, THRA, CYB5R3, GRIK5, IFITM3, NDRG2, CFD, PRRT2, IRAG1, PODN, RBPMS, PYGM,
TCEAL2, HOXD13, SGF29, TRAJ31, NTRK2, ALDH1A2, TSHZ1, GPNMB, TNS2, CCN3, FBLN2, EDNRA, P2RX1, ALAD, CEBPA, CHODL, STAT5B, BSCL2, PTN, APOD, FCGRT, SCARA3, RP1-164F3.8, ANXA6, DSTN,
RAMP3, AC004057.1, RP11-305M3.2, MYL9, PIP5K1C, PLD3, PKIG, KCNMB1, NAPA, PCDH10, TIMP1, DCXR, CXCL12, SMOC2, MSRB2, ZBTB4, HDHD3, CD3D, LTBP4, FBXL7, GNG7, FZD1, CSRP1, CDIPT, PAGE4,
CD37, ACTC1, RNASEK, NXPE4, TSPAN9, IGLC2, ATP6V0E1, RP11-60E8.4, TCEAL1, BTN3A1, COL14A1, ADD1, CD248, SMO, BMERB1, TAPBPL, SLC44A2, CIRBP, TUBG2, NR1H3, AL513122.2, LYNX1, GSTM5, DHX58, NREP,
DTX3, ITM2C, VAMP1, ESAM, BTN3A3, TRBV7-2, PGAP3, HLA-DRB4, HLA-DRB1, RTL5, RAI2, NDNF, COMMD6, EMILIN1, JPH4, EYA2, FAXDC2, SELENOW, COL15A1, DENND2B, ISYNA1, WFS1, GATA5, ADA2, SDC2,
HSPB6, CUTA, CCL19, BOC, KCNH2, SFRP4, TTC38, DES, TNFSF12, CDH22, RP11-777B9.5, CPXM1, SIDT2, RP11-430K21.2, KRT1, TMEM200B, SSC5D, CD3E, FOXF1, ELN, HLF, BBS1, CYP27A1, ARHGEF17, MYLK,
IL3RA, MXRA7, IGLC3, CCL23, NKG7, RXRB, GIMAP6, SH3BGRL, CRYL1, RNASE1, ITGA7, H3P6, GLIPR2, MEIS2, SEPTIN6, ALDH1A1, COMP, POLDIP3, RP11-26F2.2, DACT1, HLA-DOA, HRC, EMD, FILIP1L, HS6ST1
